# PMC3500769-srep00875-s3.xls-GATA3-Time 0 GATA3

Organism: Homo sapiens
Source: Enrichr library Rummagene transcription factors
Set type: gene sets mined from supplementary tables of open-access papers
Resource: https://rummagene.com/

Genes (268):
LYSMD2, HCK, SLC22A15, CHEK2, ARFGEF2, IER5, TIPE3, CELF3, PPM1D, ARRB1, EFCAB3, SEC16B, CA4, PAPPA2, ARL4D, SLC25A44, USP8, VASH1, ZFP64, PARN, FAM163A, SEC22B, PCNX1, NPEPL1, KLHL20,
PRDX6, SULF2, TSHB, AMPD1, SPTLC2, KCND3, UVRAG, BMP7, MAPK6, TRIM33, USP6, VMP1, INTS2, PDE4DIP, CTCFL, POLR3C, WDR72, XPR1, COX16, MRPL9, FANK1, GPHN, TLK2, NCOA3, BRINP2,
USP15, VAPB, THEM4, TMOD2, TSHZ2, TCHHL1, SF3B4, S100A11, BCAS3, ZFYVE26, SPO11, USP14, AMHR2, GNAS, SRGAP1, ZC3H13, PCK1, APPBP2, MTIF3, PPFIA1, AP4E1, ATP1A1, HSPA2, GABPB2, AP4B1,
CDC50B, ID1, MIPOL1, CDH13, MIMS2, RTEL1, SHCBP1L, DHX32, RBM38, BRIP1, TBX2, USP32, ZHX3, PLEKHO1, LRRN2, TSPAN2, TPX2, RAD51C, VAC14, BCL2L10, ARPP19, TMOD3, SLC25A24, TEX2, FAM227B,
CBLN4, ZBTB1, NR5A2, SKA2, HDC, CSRP1, TUBD1, PTPRT, L3HYPDH, OLFML3, CDH26, PFDN4, ZBP1, KDM5B, LRCH1, NUCKS1, RAE1, MYO5A, PTPRC, FBXO33, TOP1, PRKCH, LEO1, CHD6, SLC27A2,
PECAM1, RELT, CD55, RALGAPA1, DGCR6L, SYT6, PARD6B, MED13, FOS, TBX4, SYCP1, FOXA1, ANKRD11, ZMYND8, SPPL2A, ATP4A, MPHOSPH6, DGCR6, TFAP2C, QSOX1, MRPL48, STX6, NEK7, FBXO31, MAGI3,
COP1, PRKAB2, PREX1, PPM1E, CLMN, DOK5, NLE1, DEFB123, NUMB, RPS6KB1, HRNR, MBIP, BCL2L15, MAB21L3, CYP24A1, GPHRA, LIMA1, HTR2A, LYPLAL1, CASQ2, SIKE1, SYCP2, FGF7, NHLH2, TRIM37,
ESD, LAMC1, INTS4, PDE3A, VANGL1, PTPN22, PLEKHB1, DTWD1, TMX4, TSHR, TTC6, MLYCD, ONECUT1, HEATR6, PPP2R5E, S100A10, KCNK13, CYP19A1, SERPINC1, HIPK1, HMGCS2, NRXN3, DCLRE1B, PRDM15, BATF,
TSG101, TEX14, HFM1, STX16, PTRH2, RIPOR3, CDC27, TTLL5, FAM217B, TGFB2, SLC25A21, ATP8B4, RAD51B, CHCT1, ZNF880, PRELID3B, HAO1, CTSK, ACER3, NTNG1, LEMD3, BCAS1, VPS45, CSDE1, TRPM7,
USP50, KCNK2, EYA2, PMEPA1, ACP6, RSBN1, DENND2C, PRMT6, ZNF217, FLG2, REG4, PEX11B, DHX40, NIBAN1, DEFB118, HYDIN, CLTC, VAV3, NOTCH2, PHACTR3, CRNN, CACNG5, WDR74, KIF14, BCL2L1,
DMXL2, NRAS, TAFA2, GPHRB, IRF2BPL, GLDN, LRRC42, PHTF1, ATOSA, CD160, KCNJ4, MYO5C, SCG3, PHYHIPL, DUSP15, RAB22A, BCAS2, NGF

Study: PMC3500769
